FPGS (Homo sapiens): relations recorded in curated interaction databases

FPGS interacts with ACAA2 (BioGRID) [PMID 33961781]; AMACR (BioGRID) [PMID 33961781]; AVPR2 (BioGRID) [PMID 33961781]; BICD2 (BioGRID) [PMID 28718761]; CGA (BioGRID) [PMID 33961781]; CLEC16A (BioGRID) [PMID 36538041]; DNAI2 (BioGRID) [PMID 33961781]; EGLN3 (BioGRID) [PMID 26972000]; FAHD1 (BioGRID) [PMID 33961781]; GPR17 (BioGRID) [PMID 33961781]; GPR182 (BioGRID) [PMID 33961781]; HMGCL (BioGRID) [PMID 26186194, 28514442, 33961781]; HSCB (IntAct/BioGRID) [PMID 28380382]; LAMP2 (IntAct/BioGRID) [PMID 28514442, 33961781]; LIPH (BioGRID) [PMID 26186194, 33961781]; MAX (BIND) [PMID 12808131]; NIT1 (IntAct/BioGRID) [PMID 28514442, 33961781]; PALM2AKAP2 (IntAct/BioGRID) [PMID 26186194, 28514442, 33961781]; PRKN (BioGRID) [PMID 35256949]; PTCD1 (BioGRID) [PMID 33961781]; PTH2R (BioGRID) [PMID 33961781]; QRSL1 (BioGRID) [PMID 33961781]; TAF1 (BIND) [PMID 12808131]; THEM4 (IntAct/BioGRID) [PMID 28514442, 33961781]; TOR1AIP2 (IntAct/BioGRID) [PMID 28514442, 33961781].
FPGS interacts with TRIM25 (BioGRID) [PMID 29117863]; TRIM67 (BioGRID) [PMID 36215168].